YgeV iModulon
Escherichia coli K-12 MG1655, iModulonDB, dataset precise1k

Regulator: YgeV
Function: Nucleoside degradation activated by ethanol treatment
Category: Uncharacterized
Method: independent component analysis of an RNA expression compendium
Expression variance explained: 0.16%

Member genes:
- xdhA (b2866): putative xanthine dehydrogenase molybdenum-binding subunit XdhA [Nucleotide transport and metabolism]
- xdhB (b2867): putative xanthine dehydrogenase FAD-binding subunit XdhB [Nucleotide transport and metabolism]
- ygeW (b2870): putative carbamoyltransferase YgeW [Nucleotide transport and metabolism]
- ygeX (b2871): 2,3-diaminopropionate ammonia-lyase [Amino acid transport and metabolism]
- ygeY (b2872): putative peptidase YgeY [Amino acid transport and metabolism]
- hyuA (b2873): phenylhydantoinase [Nucleotide transport and metabolism]
- ygfK (b2878): putative oxidoreductase, Fe-S subunit [Energy production and conversion]
- ssnA (b2879): putative aminohydrolase [Nucleotide transport and metabolism]
- ygfM (b2880): putative oxidoreductase [Energy production and conversion]
- xdhD (b2881): fused putative xanthine/hypoxanthine oxidase: molybdopterin-binding subunit and Fe-S binding subunit [Nucleotide transport and metabolism]
- ygfT (b2887): fused putative oxidoreductase, Fe-S subunit and nucleotide-binding subunit [Energy production and conversion]
- uacT (b2888): urate:H(+) symporter [Nucleotide transport and metabolism]
- cpxR (b3912): DNA-binding transcriptional dual regulator CpxR [Transcription]
